Organism: Mus musculus
Source: miEAA, miRTarBase mature

microRNAs (16):
- mmu-miR-5127
- mmu-miR-466h-5p
- mmu-miR-532-3p
- mmu-miR-343
- mmu-miR-3057-3p
- mmu-miR-466m-5p
- mmu-miR-188-3p
- mmu-miR-1894-5p
- mmu-miR-3473c
- mmu-miR-150-5p
- mmu-miR-466j
- mmu-miR-15a-5p
- mmu-miR-1912-3p
- mmu-miR-466g
- mmu-miR-466n-5p
- mmu-miR-669m-5p

microRNA set: Btrc
